SU-5416 (VEGFR2 Kinase Inhibitor III)
Homo sapiens, DSigDB

Evidence: kinase inhibitor profiling, MRC panel

Targets (7):
- STK3 (serine/threonine kinase 3): 5.0% of control activity at 10.00uM
- PHKA2 (phosphorylase kinase regulatory subunit alpha 2): 3.0% of control activity at 10.00uM
- CHEK2 (checkpoint kinase 2): 6.0% of control activity at 10.00uM
- SGK1 (serum/glucocorticoid regulated kinase 1): 13.0% of control activity at 10.00uM
- RPS6KA1 (ribosomal protein S6 kinase A1): 11.0% of control activity at 10.00uM
- RPS6KA3 (ribosomal protein S6 kinase A3): 15.0% of control activity at 10.00uM
- AURKB (aurora kinase B): 4.0% of control activity at 10.00uM
